Gene set: rheb
Species: Homo sapiens
Database: Harmonizome dataset GeneRIF Biological Term Annotations
Description: Ras homolog enriched in brain. This gene is a member of the small GTPase superfamily and encodes a lipid-anchored, cell membrane protein with five repeats of the RAS-related GTP-binding region. This protein is vital in regulation of growth and cell cycle progression due to its role in the insulin/TOR/S6K signaling pathway. The protein has GTPase activity and shuttles between a GDP-bound form and a GTP-bound form, and farnesylation of the protein is required for this activity. Three pseudogenes have been mapped, two on chromosome 10 and one on chromosome 22. [provided by RefSeq, Jul 2008] (NCBI Entrez Gene Database, 6009)
Set type: biological term
Association: gene-biological term associations from literature-supported statements describing functions of genes
Measurement: association by literature curation

Genes (28):
- RPS6KB1 (ribosomal protein S6 kinase B1)
- MTOR (mechanistic target of rapamycin kinase)
- CDKN1B (cyclin dependent kinase inhibitor 1B)
- SMURF2 (SMAD specific E3 ubiquitin protein ligase 2)
- RAP1B (RAP1B, member of RAS oncogene family)
- BACE1 (beta-secretase 1)
- BCL2L1 (BCL2 like 1)
- BNIP3 (BCL2 interacting protein 3)
- TSC1 (TSC complex subunit 1)
- EIF4EBP1 (eukaryotic translation initiation factor 4E binding protein 1)
- RALA (RAS like proto-oncogene A)
- MAPKAPK5 (MAPK activated protein kinase 5)
- FKBP8 (FKBP prolyl isomerase 8)
- RHEBP1 (RHEB pseudogene 1)
- PLD1 (phospholipase D1)
- BRAF (B-Raf proto-oncogene, serine/threonine kinase)
- PDE4D (phosphodiesterase 4D)
- RALGDS (ral guanine nucleotide dissociation stimulator)
- BCL2 (BCL2 apoptosis regulator)
- APP (amyloid beta precursor protein)
- ATF6 (activating transcription factor 6)
- RAF1 (Raf-1 proto-oncogene, serine/threonine kinase)
- MIR155 (microRNA 155)
- GRIN3A (glutamate ionotropic receptor NMDA type subunit 3A)
- RHEB (Ras homolog, mTORC1 binding)
- TSC2 (TSC complex subunit 2)
- RHEBL1 (RHEB like 1)
- RPS6 (ribosomal protein S6)
